Organism: Homo sapiens
Source: Enrichr library Rummagene signatures
Set type: gene sets mined from supplementary tables of open-access papers
Resource: https://rummagene.com/

Labelled up (56):
BAIAP2L2, CEMIP, CENPU, COL10A1, COL11A1, CYB5R2, DLX5, DONSON, EEF1A2, FNDC1, GEN1, GLDC, GSTA1, GSTA2, GSTA3, GSTA5, H1-3, HOXB8, IDO1, IFI44, IGF2, IRF7, KCP, MLLT11, MUC3A,
MUC3B, MYL11, MYLK4, NFE2L3, PARP14, PPM1N, PXYLP1, RAB3IP, RSAD2, SLC15A1, SLFN11, SLFN13, SMYD2, SPRN, SPRR1B, TAP1, TAP2, TNFRSF25, TTR, WDR72, XAF1, ZNF117, ZNF490, ZNF595, ZNF708,
ZNF716, ZNF718, ZNF726, ZNF728, ZNF732, ZNF90

Gene set: PMC9159766-Table 3.Xlsx-Merge Up-Gene Name
Study: PMC9159766
